# MTND6P20

Organism: Homo sapiens
Source: miEAA, NPInter mature

microRNAs (2):
- hsa-miR-495-3p
- hsa-miR-874-3p
